# Alzheimer disease 9

Organism: Homo sapiens
Source: GenCC gene-disease validity submissions

Genes (1):
- ABCA7 (ATP binding cassette subfamily A member 7): limited (unknown, Labcorp Genetics (formerly Invitae)) PMID:104220 PMID:23029339

Identifier: MONDO:0012153
